Disease: Juvenile Polyposis Coli
Species: Homo sapiens
Database: DisGeNET, all sources
UMLS: C1868081
Class: Disease or Syndrome

Score 0.3 or more (3):
BMPR1A, SMAD4, ENG

Score below 0.1, mostly text-mined (6):
APC, CTNNB1, MT-CO2, PTGS2, TP53, MTCO2P12
